# Lymphoid Hyperplasia MP:0000688

Organism: Mus musculus
Source: Enrichr library MGI Mammalian Phenotype Level 4 2024
Set type: genes associated with a phenotype
Resource: http://www.informatics.jax.org/

Genes (24):
- Nfkb1 (nuclear factor of kappa light polypeptide gene enhancer in B cells 1, p105)
- Mtus1 (mitochondrial tumor suppressor 1)
- Ptprcap (protein tyrosine phosphatase receptor type C polypeptide-associated protein)
- Foxo3 (forkhead box O3)
- Csf2 (colony stimulating factor 2 (granulocyte-macrophage))
- Fas (Fas cell surface death receptor)
- Chd2 (chromodomain helicase DNA binding protein 2)
- Clspn (claspin)
- Trex1 (three prime repair exonuclease 1)
- Cdkn2c (cyclin dependent kinase inhibitor 2C)
- Ppm1d (protein phosphatase 1D magnesium-dependent, delta isoform)
- Peli1 (pellino 1)
- Pten (phosphatase and tensin homolog)
- Hmga1 (high mobility group AT-hook 1)
- Tcim (transcriptional and immune response regulator)
- Kmt2a (lysine (K)-specific methyltransferase 2A)
- Il2ra (interleukin 2 receptor, alpha chain)
- Tinf2 (Terf1 (TRF1)-interacting nuclear factor 2)
- Il12rb2 (interleukin 12 receptor, beta 2)
- Ung (uracil DNA glycosylase)
- Fasl (Fas ligand)
- Fen1 (flap structure specific endonuclease 1)
- Tbk1 (TANK-binding kinase 1)
- Cdkn2b (cyclin dependent kinase inhibitor 2B)
